Organism: Caenorhabditis elegans
Source: WormEnrichr library GO Biological Process 2018
Set type: genes annotated to a Gene Ontology biological process

Genes (18):
- ncbp-1 (Nuclear cap-binding protein subunit 1)
- nol-6 (Nucleolar protein 6)
- npp-10 (Nuclear pore complex protein Nup98)
- npp-11 (Nsp1_C domain-containing protein)
- npp-14 (Nuclear pore complex protein 14)
- npp-15 (Nuclear pore complex protein 15)
- npp-2 (Nuclear pore complex protein Nup85)
- npp-4 (Nucleoporin p58/p45)
- npp-5 (Nuclear pore complex protein 5)
- npp-7 (RanBP2-type domain-containing protein)
- npp-8 (Nucleoporin Nup133/Nup155-like C-terminal domain-containing protein;Nucleoporin Nup133/Nup155-like N-terminal domain-containing protein;Nucleoporin_N domain-containing protein)
- rae-1 (mRNA export factor rae-1)
- rpsa-1 (Small ribosomal subunit protein uS2)
- thoc-1 (Death domain-containing protein)
- thoc-2 (THO complex subunit 2)
- thoc-3 (WD_REPEATS_REGION domain-containing protein)
- thoc-5 (THO complex subunit 5)
- xpo-3 (Exportin-T)

Gene list: RNA export from nucleus (GO:0006405)
